LCK (LCK proto-oncogene, Src family tyrosine kinase)
Homo sapiens, PTMsigDB

Category: kinase substrate sites from in vitro kinase-to-phosphosite screens

Substrates and sites (89):
- ACBD3 (acyl-CoA binding domain containing 3): Y492
- AK1 (adenylate kinase 1): T35
- ANXA5 (annexin A5): S135
- APEH (acylaminoacyl-peptide hydrolase): S187
- ARHGAP5 (Rho GTPase activating protein 5): Y1109
- ATG2B (autophagy related 2B): Y2012
- ATP1A1 (ATPase Na+/K+ transporting subunit alpha 1): Y684
- ATP2B1 (ATPase plasma membrane Ca2+ transporting 1): Y1093
- ATP5F1B (ATP synthase F1 subunit beta): Y418
- BAG3 (BAG cochaperone 3): T242
- BAIAP2L1 (BAR/IMD domain containing adaptor protein 2 like 1): Y380
- BCAR1 (BCAR1 scaffold protein, Cas family member): Y280
- CAPNS1 (calpain small subunit 1): S88
- CDK11B (cyclin dependent kinase 11B): Y449
- CDK6 (cyclin dependent kinase 6): Y24
- CFAP97 (cilia and flagella associated protein 97): Y292
- CNBP (CCHC-type zinc finger nucleic acid binding protein): Y68
- CNOT12 (CCR4-NOT transcription complex subunit 12): Y202
- COPA (coat protein complex I subunit alpha): Y579
- CPD (carboxypeptidase D): Y1129
- CTNND1 (catenin delta 1): S230; Y257
- CTTN (cortactin): S447; Y141
- CYRIB (CYFIP related Rac1 interactor B): Y36
- DNAJA2 (DnaJ heat shock protein family (Hsp40) member A2): Y128
- DSG2 (desmoglein 2): Y968
- EDC3 (enhancer of mRNA decapping 3): Y225
- EIF2S1 (eukaryotic translation initiation factor 2 subunit alpha): Y150
- EMD (emerin): Y161; Y95
- EML4 (EMAP like 4): T554
- ENO1 (enolase 1): S272
- EPB41L2 (erythrocyte membrane protein band 4.1 like 2): Y623
- EPRS1 (glutamyl-prolyl-tRNA synthetase 1): S825
- ERP29 (endoplasmic reticulum protein 29): Y66
- ESF1 (ESF1 nucleolar pre-rRNA processing protein): S75
- EWSR1 (EWS RNA binding protein 1): Y222
- FHL1 (four and a half LIM domains 1): Y117
- FLNB (filamin B): Y1407
- GOT1 (glutamic-oxaloacetic transaminase 1): Y243
- HNRNPA2B1 (heterogeneous nuclear ribonucleoprotein A2/B1): S344
- HNRNPK (heterogeneous nuclear ribonucleoprotein K): T70
- HNRNPUL1 (heterogeneous nuclear ribonucleoprotein U like 1): Y68
- INPPL1 (inositol polyphosphate phosphatase like 1): Y190
- IRS2 (insulin receptor substrate 2): Y632
- KLC2 (kinesin light chain 2): Y357
- LCK (LCK proto-oncogene, Src family tyrosine kinase): Y192; Y394; Y470; Y505
- LDHB (lactate dehydrogenase B): S238
- LMNA (lamin A/C): Y45; Y211
- LPP (LIM domain containing preferred translocation partner in lipoma): T316; Y317
- LRRFIP1 (LRR binding FLII interacting protein 1): Y541
- MCM5 (minichromosome maintenance complex component 5): S12
- MFAP1 (microfibril associated protein 1): Y276
- MOB1B (MOB kinase activator 1B): Y26
- MYH9 (myosin heavy chain 9): Y754
- NBN (nibrin): Y679
- NFKB1 (nuclear factor kappa B subunit 1): Y60
- PCYOX1 (prenylcysteine oxidase 1): Y421
- PDLIM1 (PDZ and LIM domain 1): Y306
- PGAM1 (phosphoglycerate mutase 1): S118; S134
- PGM1 (phosphoglucomutase 1): S477
- PKP3 (plakophilin 3): Y176
- PLEC (plectin): Y3225
- PPP1R11 (protein phosphatase 1 regulatory inhibitor subunit 11): Y64
- PPP1R13L (protein phosphatase 1 regulatory subunit 13 like): Y132
- PPP5C (protein phosphatase 5 catalytic subunit): Y313
- PRRC2B (proline rich coiled-coil 2B): Y1141
- PSMA2 (proteasome 20S subunit alpha 2): Y57
- PXN (paxillin): Y88
- RANBP2 (RAN binding protein 2): S3137
- RBM17 (RNA binding motif protein 17): Y214
- RBM3 (RNA binding motif protein 3): Y117; Y118; Y127
- RIPK1 (receptor interacting serine/threonine kinase 1): Y341
- RPL27 (ribosomal protein L27): S39
- RPL4 (ribosomal protein L4): Y264
- SFPQ (splicing factor proline and glutamine rich): S491
- SHC1 (SHC adaptor protein 1): S212
- SNRNP27 (small nuclear ribonucleoprotein U4/U6.U5 subunit 27): Y127
- SNW1 (SNW domain containing 1): Y179
- SRPK1 (SRSF protein kinase 1): S35
- SRRM2 (serine/arginine repetitive matrix 2): S2694
- SRSF2 (serine and arginine rich splicing factor 2): S2
- STAM2 (signal transducing adaptor molecule 2): Y371
- STIP1 (stress induced phosphoprotein 1): S42
- TJP1 (tight junction protein 1): Y669
- UPF1 (UPF1 RNA helicase and ATPase): Y947
- VIM (vimentin): Y53; Y61
- WDR44 (WD repeat domain 44): Y11
- YES1 (YES proto-oncogene 1, Src family tyrosine kinase): Y426
- YWHAG (tyrosine 3-monooxygenase/tryptophan 5-monooxygenase activation protein gamma): S215
- ZNF593 (zinc finger protein 593): S98
